Factor: TET3 (tet methylcytosine dioxygenase 3)
Organism: Homo sapiens
Source: ChIP-Atlas target genes
Method: ChIP-seq peaks within 1 kb of the transcription start site, averaged over public experiments; at most 1,000 genes are listed

Genes ranked by mean peak score (1000):
MTRNR2L2, MTRNR2L8, HBB, SPATC1L, PAXBP1, TET3, ELMOD1, MTRNR2L9, ZBTB18, RGPD2, RGPD1, MZT1, BORA, GPR180, SLC16A1, C1QBP, PLA2G7, AGK, HOXA9, ACBD3, HOXD8, TARS3, DCT, ATP6V0E2, SKIDA1,
TPRA1, PCDH9, BRWD1, NBPF1, PDE4DIP, GFRA3, TRIM11, CACTIN, WDR74, HOXD11, CDC73, TSEN15, TLE4, NF2, IFNAR1, LIAT1, RPLP1, PUM1, HOXA4, FBXL3, ZNF594, SEC13, ANGEL1, THOC3, USP24,
IL17RB, CHDH, TSTD2, NCBP1, CABIN1, PIK3R3, PSMG1, PEX3, ADAT2, MACROD2, MOB4, HOXC5, ZMYM3, RNF32, SLC25A24, PDZRN3, MGLL, MAFF, SRRD, PPP2R5A, HPS4, CRYBB2, IMP3, GUK1, SRP9,
MRPS14, KANK4, ERLIN1, FUCA2, PARP16, UNK, TGFBR3, RTTN, ACBD6, PRMT2, NDUFS7, GREB1L, HES1, SLC39A6, PSEN2, ARFGEF2, CATSPERE, SPOUT1, CTH, NDUFB2, WTAP, SOD2, DOC2A, UAP1, TMEM39B,
PLD6, PHF3, TBXAS1, HIPK2, CNP, UBE2D1, SPC24, LRP11, RUNX1T1, MTARC1, HNRNPD, PCOLCE2, INTS5, PPP1CB, TOR1AIP1, TMEM59L, RABGAP1L, DYNLT1, TOM1L1, NUP210, ADAM15, SMYD4, RPA1, POLR2J, ZNF462,
FBXL2, SAMD4A, PIBF1, FIGNL1, DIS3, ZMPSTE24, KCNK4, TARBP1, RTL10, HOXB4, GNB1L, AK4, SLC1A2, NDUFV3, ACADM, UBE2Z, TNIP2, NHSL2, LHPP, BOC, DONSON, ARHGAP10, TSPAN3, IGFBP3, STUM,
RNF130, MOB3B, COX5A, ATP5IF1, PIP4P1, DALRD3, PRMT9, MRPL55, ILF2, TTC13, SSBP1, SFI1, GPR27, EIF4E3, EIF3B, DESI2, AMZ2, TAF5, PHKG2, DUSP28, DNAJC28, ANKMY1, SLC35A3, MCUR1, DTNA,
MTF2, FPGS, TTC3, TMED3, PIGP, MTRES1, DRC8, AKAP1, ZNF48, TMEM178B, TM6SF1, SHBG, MCUB, LSM2, FXR2, COL13A1, URB2, TAF5L, RCN2, PPP6R1, NT5C3B, KLHL18, KLHL10, KIF9, KDM5C,
NAA50, GALNT1, FKBP9, ATP6V1A, PPA2, LAYN, ESYT2, DNAJB12, BMPER, ADAR, TBL1X, TADA3, OSBP2, ARPC4-TTLL3, ARPC4, UROS, DYNLT2, SYNCRIP, SUMF2, PSMD6, PCIF1, NEXN, NAE1, GPR3, ERMARD,
BCCIP, ARHGEF4, STAM2, NOS1AP, HEXA, USP9X, SMTNL2, SENP3, PEX7, P4HA3, NCOA4, HOXB3, CACNA1B, UTF1, JAK1, GATA4, ABCA5, PSMF1, NOMO3, NOMO1, KRTAP2-4, HEY2, SH3GLB1, PLPPR4, EFNA5,
ARIH1, AP5S1, ZNF396, YJU2, NMD3, IL12RB2, DEGS1, C15orf61, BICDL1, SNX16, PCNX2, PARP8, MROH1, MLYCD, IDH3A, GTF2H2C, GTF2H2, B3GALNT2, ATF3, ZNF326, TEX10, PKM, PEMT, NIM1K, MIXL1,
DYRK1A, COG1, CFD, ARID3C, SEPTIN2, NDUFA10, IREB2, HDLBP, CREG1, ARF4, APEH, AMMECR1L, XKR8, TTPA, SLX1B, SLX1A, SLC33A1, NOD1, MAP3K2, HEXD, GBA1, EIF2AK1, DCAF15, DCAF1, CHODL,
BOLA2B, BOLA2, SANBR, GPR137, CCSAP, ZNF891, ZNF443, ZNF428, ZNF10, TRDMT1, SLC35B4, SF3A1, RNF135, PKIB, NFATC2IP, LMBR1, HP1BP3, GLRX2, EHD2, CCDC157, ASXL2, ARPC1A, SEMA7A, MVB12A, CMPK1,
CC2D1B, CBR1, CASTOR2, BATF3, ATRN, ZNF275, SYNDIG1L, SDCCAG8, NPC1, L3MBTL1, KRTAP2-1, GSPT1, GPCPD1, FAM161B, DCP1A, COQ6, COLEC12, CEP170, BCL7C, TBL2, REV3L, PTPRU, POLR3B, PHF20, ERAP1,
CMTR2, CLN6, ZBTB38, IFT70B, TDRKH, TACC2, SLC35E1, SHTN1, NUP62, IL4I1, GPRC5A, GADD45GIP1, VCF1, ELAPOR2, EEF1AKMT2, DYNC2I1, DNAH14, MTNAP1, ATF5, SCYL3, PRKAG2, CCNI, AGPAT3, WNT6, STX6,
SLC25A28, PTRHD1, NT5C, MKS1, METTL24, GPRASP2, CHN1, CENPO, ARMH4, ARMCX5-GPRASP2, ACOX3, RPS6, RNF115, RANBP2, RAD52, PRSS12, POU4F1, POLR3C, PIP4K2C, BLTP2, HSPH1, HOMER2, HNRNPH1, H4C15, H4C14,
GPC5, GMNN, GGPS1, GEMIN5, GABRB2, FAM131B, COG2, CNOT10, CCNL2, ARID4B, ANKFY1, ACAT2, TPR, SMPDL3A, SMC3, SLC35B1, RSU1, POLR2J3, POGLUT3, ODR4, NOMO2, NIBAN2, DIP2A, CCDC59, ATP6V0A1,
ARL5A, SLC37A3, SH3YL1, NFKBIZ, NDUFAF6, FDPS, FBXW11, ACP1, ZNF786, TRIM25, TALDO1, SYPL2, SPCS3, SMARCAL1, SECISBP2, SDF2L1, RPS12, RAB11A, PBRM1, MTARC2, MAN1B1, GNL3, ERN1, DARS2, CLASP2,
CENPL, BSPRY, ASH1L, ASCC1, ANAPC16, URI1, SHISA5, SEC24A, SCARB1, RPL37, PPM1D, PARK7, LRP5L, ICMT, GTPBP3, CALM2, BMP7, ANO8, VAT1, TXNDC15, TMEM106B, SNRK, SLC45A3, SLC25A43, PLA2G12A,
MATK, IPO13, INIP, DNAL4, DDX42, CCDC47, BNIP1, ZNF764, ZHX2, PSMD8, PNMA1, PIMREG, DOCK9, XBP1, VDAC3, TUBD1, TMED1, SUMO2, SAE1, RPS6KB1, RBX1, PCCB, NOL8, NINJ2, MRPL38,
MAP3K6, MAP3K20, ING5, FHAD1, EXOC6B, CXorf38, CLTB, CENPP, CCDC146, ATP7B, ALG11, ACTN4, ZSCAN12, TRIM47, RBM15B, PPIP5K2, OXSR1, NUTM2E, GSE1, GMDS, GIN1, ELP5, CTDNEP1, ZNG1F, ZNG1E,
ZNG1C, ACTR3B, WBP1L, THEM6, RABL2B, MORC2, MEMO1, KRTAP10-4, ITGA9, IBA57, HOXD3, EXOC6, ESX1, CADM4, ARPP19, XRN2, TWF2, TOP2B, TMED8, SRRM2, SMC6, SAMD15, PRKAR2A, PFDN2, PABPC4L,
NIT1, NIBAN1, LRRC8B, HLF, HFM1, GEN1, DSG2, CDHR1, TTC36, IFT70A, TMEM25, TMEM245, TIAM1, SRI, RNF19B, RABEP2, NAP1L1, NADK2, MARCHF7, LOC150051, ITGB3, IRAK2, CSPG5, CSDE1, CAMSAP2,
TBC1D31, SDHA, RSAD1, PIK3CD, LONP1, FOXRED2, DYNC1LI1, CCDC127, CATSPERD, CARD10, ASXL3, ZNF385B, WNT2B, VPS45, TECPR1, TBP, SNTA1, SHISA3, SCAP, PSMB1, PPM1G, PAXIP1, OGFRL1, MCAT, MADD,
LMAN2, KLHL12, KCNA3, INTS12, GSTCD, GARS1, CEP131, B4GALT7, ASCC3, ARHGAP19, AMIGO1, ADRA1D, ACTR2, WDR18, WASF3, VPS26C, VHL, TCAIM, TBC1D22A, SLITRK5, SGSM3, PTPN4, MTMR12, MFSD12, KLRG2,
INPP5K, GAPVD1, CHRM3, CAND1, C21orf91, BTBD1, ALKAL1, THAP9, SRSF11, SOX3, SMARCA4, SLC15A4, SEC31A, PHC2, NEU1, MKNK1, LRRC40, H2BC26, H2AC25, GTF2H2C_2, GOPC, GGACT, FEM1B, C10orf95, TM9SF3,
TIMP3, SPDYE14, SPDYE10, SMARCC1, REXO4, REEP5, PSKH1, PGAM1, PCSK6, LRP6, KDM3A, GTF3C6, FAM120B, DHX30, CRELD1, PRMT2IP, ZYX, VPS26B, TMEM42, TKT, TFG, STK24, SLIT1, SLC35A1, SLC30A5,
SH3PXD2B, RNF213, PSMC5, POLG, PLSCR4, PLEKHA1, PDXP, PDF, NUDT4B, NEURL1, NCAPD3, MYDGF, MRS2, TRAPPC14, LOC100287896, LIPT2, KCNJ4, FTSJ3, CRKL, COLGALT2, ANXA4, AAK1, ZNF503, TMEM259, SRSF6,
SETX, PTBP3, PRPSAP1, NOTCH2NLA, NID1, MRPL1, EDEM1, CDC42SE2, BMPR1A, ATAD1, ADNP, ZNF860, ZFAND2A, ZDHHC5, UACA, THYN1, STIMATE-MUSTN1, STIMATE, SLC12A6, SDHAF1, RARB, OSBPL10, OLFML2A, MYO18A, FAM162A,
COQ8A, CLN5, MIX23, CFAP90, ACAD8, USP33, TRPC4AP, TMEM74B, TMEM214, SUPT7L, SLC4A1AP, SLC35F3, SIGMAR1, SESN1, SCAMP1, RNF150, RAP1GAP, PSMG4, PPP4R3A, NCOA7, MPND, NHSL3, KAT7, ITSN2, FAHD2B,
DENND2C, CD302, B4GALT4, BMAL2, ZNF654, TUSC2, TMEM263, RBM12B, PROSER2, PLD2, PKIG, PITPNB, PHYHIPL, MAP1LC3B, LGR5, IMPA1, IKZF1, FNDC4, FBXO31, CNIH4, CLCC1, CGGBP1, CEP83, ADAM17, ZNF286A,
SESN3, SAYSD1, PLAGL1, NUDT9, NUB1, NCLN, MTHFD2, JUN, HLCS, DZIP3, CIP2A, CCDC174, CALM1, TSG101, TRPC6, TOMM20, RPAP2, HIPK1, GLMN, EFR3A, CYCS, CRLS1, WDR81, USF3, TPGS2,
RIOK3, RIMBP3C, RIMBP3B, RASSF5, P4HB, OPN3, MIA3, L3HYPDH, JKAMP, GMCL1, FAM107A, EDARADD, CHML, CFDP1, CBR3, TRA2A, SPRY2, SLC3A2, SLC24A4, SHQ1, SFR1, SETD6, RBBP5, RABIF, PSMB6,
PLAA, PHYKPL, NUP133, NUF2, LRRFIP2, KCTD17, IFT74, HSPE1-MOB4, HSPE1, HSPD1, HCFC2, GLT8D2, FRMD3, DZIP1, ANKRD13A, AK5, ACAN, ZCCHC4, TMEM248, SLC38A3, SLC25A13, RNF149, PRPF18, PRMT6, PRKAR2B,
PIK3C2B, FAM76A, ERO1B, DNAJC25-GNG10, DNAJC25, APPL2, ACSL3, VTA1, TCOF1, STK38, SLC25A51, SLAIN1, SEC11A, RHBDF2, PPRC1, NPL, NMBR, MINAR1, GKAP1, GALNT10, EXO1, EIF3A, DCAKD, ATG4C, VPS13A,
SS18L2, SEMA4B, SEC22C, S1PR1, RAB4A, PTX3, PSMA2, PPARG, PNMA8A, NPTX2, NFRKB, MRPL32, MPZL1, MARCHF5, LRRC42, KCTD12, IFT25, GCLM, FERMT2, EIF1, EDC4, DTD1, DNAJA3, CPEB3, COLGALT1,
C2CD5, BACE2, ALKBH7, ZC3H6, ZC3H15, WNT3A, UBL7, TTLL4, TRIB1, TMEM182, TATDN3, SIRT5, SFPQ, RPL22, QSOX1, PSMD9, PSIP1, PNP, PLPBP, NSL1, MYH10, SLC67A2, MFSD6, KLHL20, JUP,
HPD, HDAC1, EXOG, DDX59, DBX2, BFSP1, B4GAT1, ADORA2B, UBE3B, TOR1A, PRKAB2, MID2, KIF1B, KCTD7, H3-3A, GCAT, CHD1L, BAIAP2L2, ACAP2, ZYG11A, ZNF76, XYLB, UGT8, TTLL6, TOR3A,
TMEM71, SQSTM1, SPTLC2, SERTM1, SAR1A, RAD54L2, PLPP1, PLEKHA8, PHF20L1, PEBP1, PALM2AKAP2, NR1D2, NKIRAS1, MTIF3, MIA2, DSCAM, DPP8, DLG1, CPT2, CMTR1, YJU2B, ANO6, ZCWPW2, WIPF1, TUSC1,
TRIM7, TMEM50A, TIMM17A, PRKN, PRKAA2, PACRG, OLFML2B, NDFIP2, MOV10, LIMK2, KLHL25, DNMBP, C5orf24, AZI2, RBM15, MRPS7, MICAL3, HTR1F, GPSM3, GGA3, EPM2A, CSNK1A1, ALG13, AHCYL1, ZC3H14
